maturity-onset diabetes of the young type 4
Homo sapiens, GenCC gene-disease validity submissions

Identifier: MONDO:0011667

Genes (1):
- PDX1 (pancreatic and duodenal homeobox 1): definitive (autosomal dominant, Ambry Genetics); strong (autosomal recessive, Genomics England PanelApp); strong (autosomal dominant, Labcorp Genetics (formerly Invitae)) PMID:9649577 PMID:20301620; strong (autosomal dominant, PanelApp Australia) PMID:9326926 PMID:10545531
